PMC3849178-1752-0509-7-93-S2.xlsx-AP1 8-mer-spamo-res-summary-Unnamed 1 JUN
Homo sapiens, Enrichr library Rummagene transcription factors

Study: PMC3849178
Set type: gene sets mined from supplementary tables of open-access papers
Resource: https://rummagene.com/

Genes (39):
ATF6, SOX5, GATA2, HSF1, ETS1, CREB1, ETV4, AR, MAF, LEF1, SRF, CEBPA, NKX6-2, ALX4, ZEB1, PATZ1, HNF1A, POU2F1, TCF3, MYOD1, MEF2A, PRRX2, VDR, YY1, HNF4A,
NKX6-1, MYB, TTF1, NR1I2, PITX2, SOX9, STAT6, SF1, LMO2, GATA3, TLX2, GATA6, CUX1, RORA
